Intracranial aneurysm
Rattus norvegicus, miEAA, MNDR mature

microRNAs (20):
rno-miR-29c-3p, rno-miR-24-1-5p, rno-miR-29a-3p, rno-miR-138-5p, rno-miR-1-3p, rno-miR-101b-3p, rno-miR-22-5p, rno-miR-181c-5p, rno-miR-489-3p, rno-miR-147, rno-miR-29b-3p, rno-miR-26b-5p, rno-miR-92b-3p, rno-miR-181d-5p, rno-miR-551b-3p, rno-miR-451-5p, rno-miR-140-5p, rno-miR-433-3p, rno-miR-21-5p, rno-miR-223-3p
